pith
Homo sapiens, Harmonizome dataset TISSUES Text-mining Tissue Protein Expression Evidence Scores

A usually continuous central strand of spongy tissue in the stems of most vascular plants that probably functions chiefly in storage. (BRENDA Tissue and Enzyme Source Ontology, BTO_0001071)

Set type: tissue
Association: protein-tissue associations from automated text-mining of biomedical literature
Measurement: association by text-mining

Genes (74):
- CPQ (carboxypeptidase Q)
- MVB12A (multivesicular body subunit 12A)
- ACSM3 (acyl-CoA synthetase medium chain family member 3)
- GUSB (glucuronidase beta)
- C1D (C1D nuclear receptor corepressor)
- NSUN2 (NOP2/Sun RNA methyltransferase 2)
- ASB2 (ankyrin repeat and SOCS box containing 2)
- TUBE1 (tubulin epsilon 1)
- XPC (XPC complex subunit, DNA damage recognition and repair factor)
- IREB2 (iron responsive element binding protein 2)
- LSM4 (LSM4 homolog, U6 small nuclear RNA and mRNA degradation associated)
- CNGB1 (cyclic nucleotide gated channel subunit beta 1)
- CHIA (chitinase acidic)
- FAU (FAU ubiquitin like and ribosomal protein S30 fusion)
- KERA (keratocan)
- CAND2 (cullin associated and neddylation dissociated 2 (putative))
- ACO1 (aconitase 1)
- EXTL3 (exostosin like glycosyltransferase 3)
- RHOA (ras homolog family member A)
- POLI (DNA polymerase iota)
- HVCN1 (hydrogen voltage gated channel 1)
- PIN1 (peptidylprolyl cis/trans isomerase, NIMA-interacting 1)
- RIPK4 (receptor interacting serine/threonine kinase 4)
- UGP2 (UDP-glucose pyrophosphorylase 2)
- MN1 (MN1 proto-oncogene, transcriptional regulator)
- KLK15 (kallikrein related peptidase 15)
- PAOX (polyamine oxidase)
- SYNRG (synergin gamma)
- SCAMP2 (secretory carrier membrane protein 2)
- IDI1 (isopentenyl-diphosphate delta isomerase 1)
- ZP3 (zona pellucida glycoprotein 3)
- PFN4 (profilin family member 4)
- SEC13 (SEC13 homolog, nuclear pore and COPII component)
- ACTA1 (actin alpha 1, skeletal muscle)
- PFN2 (profilin 2)
- PFN1 (profilin 1)
- ODC1 (ornithine decarboxylase 1)
- MAPK1 (mitogen-activated protein kinase 1)
- ATP12A (ATPase H+/K+ transporting non-gastric alpha2 subunit)
- ATP4A (ATPase H+/K+ transporting subunit alpha)
- ACO2 (aconitase 2)
- FGD1 (FYVE, RhoGEF and PH domain containing 1)
- KLHL27 (kelch like family member 27)
- TYRO3 (TYRO3 protein tyrosine kinase)
- HSD17B6 (hydroxysteroid 17-beta dehydrogenase 6)
- BTK (Bruton tyrosine kinase)
- CNOT1 (CCR4-NOT transcription complex subunit 1)
- GIPC1 (GIPC PDZ domain containing family member 1)
- ATP11A (ATPase phospholipid transporting 11A)
- MYB (MYB proto-oncogene, transcription factor)
- PLS1 (plastin 1)
- TPO (thyroid peroxidase)
- CDK1 (cyclin dependent kinase 1)
- AGPS (alkylglycerone phosphate synthase)
- PTGDR (prostaglandin D2 receptor)
- SOCS3 (suppressor of cytokine signaling 3)
- LGALS1 (galectin 1)
- ARHGDIA (Rho GDP dissociation inhibitor alpha)
- UBE2S (ubiquitin conjugating enzyme E2 S)
- SLC10A1 (solute carrier family 10 member 1)
- NPC1 (NPC intracellular cholesterol transporter 1)
- ACP3 (acid phosphatase 3)
- SOCS2 (suppressor of cytokine signaling 2)
- RNASE1 (ribonuclease A family member 1, pancreatic)
- AMD1 (adenosylmethionine decarboxylase 1)
- SCD (stearoyl-CoA desaturase)
- PLEK (pleckstrin)
- NTF4 (neurotrophin 4)
- TUBA1A (tubulin alpha 1a)
- EZR (ezrin)
- CCNB1 (cyclin B1)
- NTF3 (neurotrophin 3)
- GLUL (glutamate-ammonia ligase)
- NPR1 (natriuretic peptide receptor 1)
